# dimethylallyl diphosphate biosynthetic process

Organism: Homo sapiens
Source: Gene Ontology annotations
Aspect: biological process
Evidence codes: IEA electronic annotation

The chemical reactions and pathways resulting in the formation of dimethylallyl diphosphate.

Genes annotated directly (2):
- IDI2 (isopentenyl-diphosphate delta isomerase 2): involved in, IEA
- IDI1 (isopentenyl-diphosphate delta isomerase 1): involved in, IEA

Identifier: GO:0050992
Synonyms: dimethylallyl diphosphate anabolism; dimethylallyl diphosphate biosynthesis; dimethylallyl diphosphate formation; dimethylallyl diphosphate synthesis; dimethylallyl pyrophosphate biosynthesis; dimethylallyl pyrophosphate biosynthetic process
Parent terms: is a phospholipid biosynthetic process; is a dimethylallyl diphosphate metabolic process
